Set: ferric iron binding
Species: Homo sapiens
Database: Harmonizome dataset GO Molecular Function Annotations 2025
Description: Interacting selectively and non-covalently with ferric iron, Fe(III). (Gene Ontology, GO_0008199)
Link: http://amigo.geneontology.org/amigo/term/GO:0008199
Set type: molecular function
Association: gene-molecular function associations from curated gene annotations
Measurement: association by literature curation

Genes (7):
- MIOX (myo-inositol oxygenase)
- FXN (frataxin)
- FTMT (ferritin mitochondrial)
- FTHL17 (ferritin heavy chain like 17)
- FTH1 (ferritin heavy chain 1)
- FTL (ferritin light chain)
- ACP5 (acid phosphatase 5, tartrate resistant)
